Organism: Caenorhabditis elegans
Source: WormEnrichr library GO Biological Process GeneRIF Predicted zscore
Set type: genes predicted for the term from their co-expression with genes already linked to it

Genes (200):
unc-103, unc-10, unc-2, atgp-1, dop-5, kcnl-1, H11E01.3, nrfl-1, pde-6, lin-14, T13H5.1, tpa-1, pitp-1, ace-2, ZK470.2, exc-7, pck-1, ipla-7, gei-1, tent-5, K02A6.3, ncs-2, pat-12, gon-2, frm-3,
spv-1, unc-13, abts-3, ZC581.9, cest-26, arcp-1, npr-28, gar-2, unc-58, jph-1, bam-2, lin-2, slo-1, unc-49, unc-53, mlk-1, kin-29, nep-11, egl-13, gbb-1, trak-1, unc-79, ida-1, F28E10.1, rhgf-1,
egl-19, ilcr-1, ampd-1, unc-41, unc-9, unc-64, clh-2, F32B5.6, nhx-4, F21D12.3, rbc-1, catp-7, jun-1, mct-4, dnbp-1, F55H12.3, nrx-1, egl-10, cab-1, acy-4, madd-4, sipa-1, T28D6.5, F13D2.1, gfrl-1,
dapk-1, lec-3, kin-2, daf-5, jnk-1, gbb-2, gpr-158, itx-1, unc-73, clip-1, plc-1, unc-14, shl-1, nkb-3, F07A11.4, C34F6.10, mca-3, mig-39, slo-2, ptp-1, C26D10.6, lim-9, qui-1, kin-1, pes-7,
nhr-45, kcc-2, unc-18, H10E21.5, aex-3, nhr-3, unc-80, rpy-1, frpr-5, T28D6.4, ptp-3, par-1, K05F1.6, cccp-1, unc-82, hir-1, sesn-1, lfi-1, exp-2, pdfr-1, T23F2.2, unc-16, egl-15, rbf-1, dop-2,
nep-2, deb-1, mpz-1, wdr-62, F46G10.2, cnnm-3, camt-1, rskn-2, gid-2, pde-1, hlh-30, dyn-1, ets-4, tax-6, eps-8, saeg-1, mfsd-6, gcy-28, egl-8, T19D12.6, acy-3, klp-4, ceh-18, DH11.5, mef-2,
nhr-1, dyc-1, unc-36, trk-1, lin-18, F28C1.3, nhr-88, exc-5, egl-4, lev-10, gem-1, vhp-1, dlk-1, pde-4, T12A7.2, tom-1, rig-6, nep-21, tps-1, ncr-1, rege-1, mrp-1, dpf-1, F32B5.7, nkb-1,
hif-1, bar-1, mgl-2, cpna-5, syd-1, bug-1, gpcp-1, zyx-1, K03A11.5, rgs-6, dgk-5, sma-9, zfh-2, hda-4, lfe-2, tub-2, fut-8, lgc-39, lin-59, inx-1, egl-44, nhr-14, Y34B4A.4, unc-104, F42C5.9

Gene set: chemical homeostasis (GO:0048878)
